Organism: Homo sapiens
Source: Enrichr library Azimuth 2023
Set type: marker genes of a cell type
Resource: https://azimuth.hubmapconsortium.org/

Genes (9):
CXCR6, GZMA, GZMK, IL7R, NCR3, NKG7, PRSS35, RBM24, SLC4A10

Gene set: PBMC-L2-Mucosal Associated Invariant T
